Transcription factor: ZGLP1 (zinc finger GATA like protein 1)
Species: Homo sapiens
Database: ChEA3, GTEx co-expression library
Content: the 300 genes whose expression follows the factor's most closely across GTEx samples

Co-expressed genes (300):
PSPN, DENND6B, FBXO44, C10orf95-AS1, KPTN, ZNF814, DEF8, VARS2, CRTC1, CTBP1, KCTD6, FGF17, C19orf25, GRIPAP1, RBM4B, ZNF582-DT, CPT1C, CACNA1I, GPR162, GDI1, NAT14, AP3B2, B3GAT3, LZTS3, PPP1R3E,
RHBDL1, PRRT1, IL21R-AS1, PPP2R5B, BRICD5, TBC1D24, GBA1LP, MZF1, MAPK8IP3, PRR36, ACTL6B, FAM171A2, SMG1P7, SPTBN4, HINFP, MKRN7P, TRIM46, TTBK1, TMEM175, KNDC1, EVL, ZNF692, PANX2, LMTK3, KHDC1,
RNF215, STMN3, ARK2C, NDUFA6-DT, DFFB, KLHL22, PURG, PTOV1, UBAP1L, PCNX2, PHYHIP, B4GALNT4, SPOUT1, CACNA1B, SAMD14, CAMK2B, TMEM59L, VPS53, CRELD1, EHMT2, STX1B, TMEM25, ANKS3, GRIN1, BEGAIN,
AGAP3, ZNF862, KIFC2, JPH4, MELTF-AS1, MAST1, UNC5A, WFIKKN1, CELF5, RIPPLY2, AMER3, FRMPD3, YPEL4, TCEA2, RBM10, LINC01284, SRGAP3, FSD1, ADGRL1, RAB26, KLC2, BSN, MAPK8IP2, MAMDC4, ZNF540,
DLG4, KIAA0513, RUNDC3A, DGCR5, PRRT3, ABHD14A, ADD2, TMEM240, CELF4, RABL2B, CELF3, SLC35F3, SEZ6, ZFYVE27, ZNF248, ZNF497, APBA2, DTX3, ABCB8, CRMP1, PDZD7, CROCCP3, SCAMP5, SLC12A5, KCNT1,
PDZD4, SPOCK2, TRIM9, REEP2, ASIC3, SAFB2, SYNGR1, PCLO, KCNQ2, DOCK3, ERAS, ZNF547, LINC01750, ACAP3, TMEM120B, GPR19, PRRT2, RNFT2, KCNC3, BRF1, ATP2B2, SYT3, STXBP1, TRIM11, PRKCZ,
NRXN2, PAFAH1B3, CEND1, UNC13A, CDH10, CDIP1, CAPN10-DT, AP1G2, OGDHL, RNF112, ELAVL3, RABL2A, MATCAP1, GOLGA7B, CLSTN3, DNM1, RIT2, IQSEC3, ANKRD13B, SEMA4F, GDAP1L1, RHPN1, CELSR3, VPS37D, SMCR5,
RING1, UNC80, PAK5, GABBR1, CELF6, CA11, TMEM229B, ATG4B, BEX2, DISP2, TNK2, LRRC37A3, RTN4R, GALNT9, NYAP1, TSPOAP1, GRIN2C, ZNF334, B4GALNT1, UNC79, SRRM3, SLC68A1, ZNF493, SLC25A41, KIAA0319,
P4HTM, L3MBTL1, TDRP, FBXO41, APC2, AGAP2, ABHD8, NEURL4, PIANP, USP11, SPIRE2, RGS7, ZFYVE28, SEPTIN10, FIZ1, SLC25A22, SYNE1, BAIAP2-DT, IGSF21, LINC01089, CLSTN1, CERS5, MAPK11, GNB5, SLC25A14,
SNX32, ATP2B3, SLC22A17, HTR5A, RGS11, SCN2B, LINC01516, SLC8A2, BRSK2, ZFTRAF1, ATP6V0E2, USF2, NOL4, ATP6V0A1, C2CD2L, ADGRB3, CCNP, ZNF30, PVALEF, L3MBTL2, IGDCC3, SNRNP70, CDK10, CLVS2, SH3GL2,
ATAT1, SV2A, TSPYL4, PHEX-AS1, RIC3, SLC2A11, VAMP2, MAGEE2, RABL6, DNAJC3-DT, CNNM1, MAPT, C20orf203, ABCG4, EME2, FAIM2, NEIL1, ZNF285, FRS3, KCNJ9, DNAJB2, FBLL1, NMNAT2, MIR124-2HG, RAC3,
TCEAL2, ZNF74, HRH3, RTL5, GPRASP1, CADM1, PPIP5K1, FRRS1L, ZNF605, RIMS4, CNKSR2, CACNG2, TMEM161B-DT, TUBGCP6, SPRN, PABPC1L2A, ARHGAP44, LRRC4B, CACNG7, NDST3, GPR148, KCTD8, SALL2, DNAJC5, BRINP1
